Organism: Homo sapiens
Source: Harmonizome dataset GO Biological Process Annotations 2015
Set type: biological process

Genes (27):
APEX1 DNA2 FEN1 LIG1 NSMCE2 PCNA POLA1 POLA2 POLD1 POLD2 POLD3 POLD4 POLE POLE2 PRIM1 PRIM2 RFC1 RFC2 RFC3 RFC4 RFC5 RPA1 RPA2 RPA3 SMC5
SMC6 TEP1

Gene set: telomere maintenance via recombination
Any recombinational process that contributes to the maintenance of proper telomeric length. (Gene Ontology, GO_0000722)
Link: http://amigo.geneontology.org/amigo/term/GO:0000722
